Organism: Homo sapiens
Source: miEAA, miRTarBase mature

microRNAs (30):
- hsa-miR-454-3p
- hsa-miR-302c-3p
- hsa-miR-130b-3p
- hsa-miR-335-3p
- hsa-miR-490-5p
- hsa-miR-372-3p
- hsa-miR-302a-3p
- hsa-miR-519b-3p
- hsa-miR-4295
- hsa-miR-192-3p
- hsa-miR-3666
- hsa-miR-302b-3p
- hsa-miR-519c-3p
- hsa-miR-302e
- hsa-miR-106a-3p
- hsa-miR-519a-3p
- hsa-miR-301b-3p
- hsa-miR-520a-3p
- hsa-miR-520c-3p
- hsa-miR-301a-3p
- hsa-miR-425-5p
- hsa-miR-520b-3p
- hsa-miR-7-5p
- hsa-miR-520e-3p
- hsa-miR-130a-3p
- hsa-miR-302d-3p
- hsa-miR-335-5p
- hsa-miR-373-3p
- hsa-miR-520d-3p
- hsa-miR-6077

microRNA set: FAM114A1
